Kyphoscoliosis Deformity Of Spine
Homo sapiens, Harmonizome dataset DisGeNET Gene-Disease Associations

Link: https://www.disgenet.org/browser/0/1/0/C0575158
Set type: disease
Association: gene-disease associations curated from genetic association studies
Measurement: genetic association by data aggregation from genome-wide association and other genetic association studies

Genes (155):
ACP5 ACTA1 ACTB AEBP1 AGRN AIMP1 AIMP2 AKT1 ALDH18A1 ARID1A ASXL3 ATAD1 ATP6V0A2 ATP6V1E1 ATRX B3GALT6 B4GALT7 BCOR BRAF CBS CCN6 CDK13 CHAT CHST3 CLIC2
CLP1 COG1 COL12A1 COL13A1 COL2A1 COL5A1 CRLF1 CRPPA CTDP1 DLL3 DNA2 DNMT3A DSTYK EGR2 ELN ERCC1 ERCC2 ERCC6 EXTL3 FARS2 FBN1 FKBP10 FKBP14 FKRP FKTN
FLNA FUT8 GAN GDAP1 GORAB GPC5 GUSB GZF1 H1-4 HACD1 HGSNAT HLA-B HNRNPK HOXA11 HOXC10 HOXD10 HOXD11 HRAS HSPG2 IKBKG ITGA7 JPH1 KCNA1 KRAS KY
LAMA2 LMNA LRP5 MAP2K1 MAP3K20 MAPT MECP2 MEGF8 MESP2 MLXIPL MMP2 MPZ MRPS34 MYH3 MYH7 MYL2 MYO9A NAA10 NDUFS3 NONO NOTCH2 NRAS NSDHL NUP107 PAPSS2
PAX1 PEX7 PIEZO2 PLOD1 PMM2 PMP22 PNKP POLR3A POMT1 POSTN PPP1R15B PRX PTCH1 PTCH2 PTPN11 RAB18 RAB23 RAB3GAP1 RBM28 RECQL4 RPS6KA3 RYR1 SBF2 SELENON SEMA6A
SETBP1 SLC10A7 SLC18A3 SLC1A2 SLC25A1 SLC26A2 SLC5A7 SMS SNAP25 SON SOX9 SPART STAC3 SUFU SURF1 SYT2 TCTN3 TELO2 TGFBR1 TMEM165 TONSL TPM2 TPM3 TRPV4 TTI2
TUBB3 TUBB4A VAMP1 WDR45B ZMPSTE24
